Set: Lenz microphthalmia syndrome
Species: Homo sapiens
Database: Enrichr library Rare Diseases AutoRIF Gene Lists
Set type: genes associated with a disease
Resource: https://amp.pharm.mssm.edu/geneshot/

Genes (26):
DDHD2 MFRP BMP4 SRD5A2 PTDSS1 OTX2 STRA6 CHKB DDHD1 NAA10 BCL6 SERAC1 TAFAZZIN PQBP1 SALL1 DGKE CHD7 CYP2U1 BCOR PCYT1A COL4A1 VSX1 AGK ABHD12 PIEZO2
PNPLA6
